LSAMP
Homo sapiens, Harmonizome dataset Pathway Commons Protein-Protein Interactions

limbic system-associated membrane protein. The protein encoded by this gene is a neuronal surface glycoprotein found in cortical and subcortical regions of the limbic system. During development of the limbic system, this encoded protein is found on the surface of axonal membranes and growth cones, where it acts as a selective homophilic adhesion molecule, and guides the development of specific patterns of neuronal connections. [provided by RefSeq, Jul 2008] (NCBI Entrez Gene Database, 4045)

Link: http://www.ncbi.nlm.nih.gov/gene/4045
Set type: interacting protein
Association: protein-protein associations from low-throughput or high-throughput protein-protein interaction data
Measurement: association by data aggregation

Genes (4):
EPB41, HTT, NEGR1, NTM
